RFWD3
Homo sapiens, miEAA, miRTarBase mature

microRNAs (30):
hsa-let-7c-5p, hsa-miR-124-3p, hsa-miR-125b-5p, hsa-miR-1290, hsa-miR-192-5p, hsa-miR-215-5p, hsa-miR-218-5p, hsa-miR-219b-5p, hsa-miR-3116, hsa-miR-3151-5p, hsa-miR-3167, hsa-miR-339-5p, hsa-miR-340-5p, hsa-miR-3713, hsa-miR-378j, hsa-miR-4504, hsa-miR-484, hsa-miR-486-3p, hsa-miR-492, hsa-miR-541-3p, hsa-miR-5583-3p, hsa-miR-654-5p, hsa-miR-6769a-5p, hsa-miR-6769b-5p, hsa-miR-6839-5p,
hsa-miR-6881-3p, hsa-miR-8066, hsa-miR-876-5p, hsa-miR-877-3p, hsa-miR-92a-2-5p
